Organism: Drosophila melanogaster
Source: Alliance of Genome Resources disease annotations
Evidence codes: IEA electronic annotation

Associated genes (2):
- LpR1 (Lipophorin receptor 1): implicated via orthology, IEA based on Ldlr (Rno)
- LpR2 (Lipophorin receptor 2): implicated via orthology, IEA based on Ldlr (Rno)

Further genes annotated to more specific terms (9):
Cyp12a5 Cyp12b2 Cyp12a4 Cyp301a1 Cyp12d1-d Cyp12e1 Cyp49a1 Cyp12c1 Cyp12d1-p

Disease: xanthomatosis
A lipid storage disease that is characterized by the desposition of yellowish cholesterol-rich material in tendons or other body parts.
Identifier: DOID:3345
Synonyms: xanthelasmatosis; Xanthoma; xanthomas; xanthomatoses
Parent terms: is a lipid metabolism disorder; is a lipid storage disease
Child terms with annotated genes: cerebrotendinous xanthomatosis (9)
